# abnormal pulmonary artery origin

Organism: Mus musculus
Source: Mouse Genome Informatics, Mammalian Phenotype annotations of single-gene genotypes

any anomaly in the location from which the pulmonary artery arises

Genes whose perturbation gives this phenotype (1):
- Psph (phosphoserine phosphatase): Psph<tm1a(EUCOMM)Hmgu>/Psph<tm1a(EUCOMM)Hmgu>

Identifier: MP:0013980
Parent terms: is a abnormal pulmonary artery morphology
